# NCIH1792

Organism: Homo sapiens
Source: Harmonizome dataset CCLE Cell Line Gene Expression Profiles
Set type: cell line
Association: gene-cell line associations by differential expression of gene across cell lines
Measurement: gene expression by microarray

disease: adenocarcinoma (lung primary) (Cell Line Ontology, CLO_0008019)

High expression (198):
TARBP2, SMUG1, EIF3B, PCBP2, ZFP91, PSMG3, BRAT1, MORN2, DNAAF5, ATF7, GEMIN6, PITRM1, LRFN4, DCTN2, ARL9, SPESP1, PNPT1, MAP3K12, ATP5MC2, KRABD1, BOLA3, RAB1A, TTC5, ZDHHC5, FOXL1,
MDH1, LVRN, CLP1, GPR143, RXYLT1, ZNF469, TSFM, NFS1, NDUFV1, PVT1, ZNF229, CDC123, ZNF584, VAMP5, CCT4, SS18, THAP4, COCH, ANKRD29, USP34, MBD6, B4GALNT1, HCCS, CYP2A13, METTL1,
KCNG3, TIMM10, MBTPS2, GPC1, CDKL1, RUVBL2, NUDT1, MARS1, HSPB3, CSN3, SSRP1, SHROOM2, XPO1, PRPF31, SAMD15, DTX3, ARHGEF25, FAM47A, SLC6A6, SOS1, M6PR, INTS1, EMB, IL15RA, ZFAND2A,
MRM2, HTRA3, OXSR1, EEF1AKMT3, EMC8, NDUFAF8, OS9, QRFPR, CABYR, NPFF, GKN2, CDK4, MTLN, STXBP4, SYAP1, AAR2, COMMD1, RPS6KB2, TRAV13-2, PRPS2, ERVMER34-1, IL13RA2, SCAND1, IL17RE, TEX26,
DDIT3, NIPA2, LOC339803, FANCM, NPRL3, METTL17, NOP10, IMPACT, AADAC, SPATA7, LOC339352, ATP13A1, CIB1, HOXC9, MRPS11, SNRPF, SLC27A5, KHDC1L, PPP1CA, CIRBP-AS1, TEX36, SLC17A9, RAB21, ZNF518B, PF4V1,
TTL, CRISP2, TMX2, PCDHA6, SNRPD1, FAM81A, DEFB123, TANGO6, CHST10, HMOX1, CHLSN, RAD9A, TSSK1B, SMIM43, GNA12, PLTP, CALB2, JKAMP, L3HYPDH, MRPS17, ADAMTS16, SERTAD2, PTCD3, NDUFA10, GCKR,
PIP4K2C, CCDC181, RPL13AP17, ANGPTL2, OXA1L, TBL1X, SCARB1, STEAP1B, PHEX, ATP23, FAM9B, ME2, DHODH, CLEC2L, PTGIS, NPLOC4, EDNRA, MDH2, LOC100507642, TULP1, CLDN11, AGTR1, GORASP1, EMC4, STRAP,
TECTB, FAH, TBX4, VRK2, ATXN7L3B, CCDC68, CAPN10, MRPS9, NMB, SRC, DLST, KDM2A, KRR1, TK2, LAMA3, MRPL35, IFRD2, PWRN2, LAMC3, TDO2, APOF, DPCD, KIF7

Low expression (346):
USP25, BRD10, HSPA13, CD163, PROK1, FLJ21369, DTD1, SST, POLN, AQP8, DZANK1, ZSWIM7, TRPC7, SLX4IP, PLCD4, COL20A1, ASB3, PRSS27, ARMH1, CCDC172, IFNG, CCR4, LINC02078, FRMPD1, CHAD,
WBP4, NPY5R, NXPE1, LINC00466, DCAF4L2, ERCC6, TYRO3P, FGFR3, UCN, ASB11, BTG3, RTN4R, PRNP, ZNF479, HMCN2, C21orf91, TRAPPC9, NHLRC3, C3orf62, LOC283194, MICU2, KCNE5, KIFC2, FKSG29, SFTA2,
DNASE1, C6orf15, RXFP3, MASP1, CNTN6, KATNAL2, NMUR2, RAB5B, ACYP2, GPR17, BICRAL, OR8G2P, PLXDC1, RIBC1, CFAP221, ZXDC, MYH11, LNX2, CACFD1, SPATA31G1, C1QTNF9, SRP9, DVL2, FEV, SLC41A3,
SLC32A1, SULT1C2, KCNJ9, TMEM198B, ASB15, PHKA1-AS1, OR51E2, REG4, STPG4, XKR4, C20orf203, ZNF440, CIB3, TPT1, VPS35, ERICH6, LOC100286925, SYCN, COL4A3, SPINK2, KDM4C, ALAD, NUP210L, MAPK11, UBA3,
TTC16, ZNF862, OBI1, KLB, PDILT, PCYT1B, ASB16-AS1, IGIP, LINC00477, S100PBP, ITGA9, STRN, VPS28, MRNIP, SEC23B, DOK5, KCNH2, EPB42, KCNN3, VPS36, TMEM51-AS1, ZGLP1, KIAA0753, MEPE, SPICE1,
BRPF3, RHBDL1, SLC5A9, LOC100652911, TP53INP1, MPHOSPH8, SMARCC2, ZIM2, ZCCHC7, ITSN2, NKPD1, EPS8L3, CDK13, TAB3, TNFSF4, ZNF654, ZFHX2, ING4, KPNA2, OPRL1, TCP11, HSF2BP, USF3, NLGN4X, OSTCP1,
DCSTAMP, L3MBTL1, ADORA2A-AS1, LRRTM4, COL25A1, LOC100507054, IRF8, LHX4, P2RY14, THOC7, UFM1, CALY, CREBRF, ZNF709, ZNF641, NAV2-AS4, PAN3, PLXNA3, PRSS50, SPTSSB, ATCAY, SP4, FGF20, LSMEM2, ZNF441,
RAI2, GABRP, TEX29, ZNF707, TMCC1, COLEC11, IL22RA2, ATXN7, GAS8-AS1, SPTBN5, KRTAP5-9, EPCIP, MGME1, CHRNG, KCTD18, NOS3, MRGPRX3, LOC400099, MKRN1, CEP63, TCL1A, CAMK4, ADAMTS13, SETDB2, GABRA4,
EPPIN, PGBDF, SGCZ, CYB561D1, CFAP53, TRPM3, LINC00304, APBA1, N4BP2L2, LOC100130331, EFNB1, TAF1, DCC, SARNP, ZNF483, TMEM176A, CHST4, SNAP29, GRIK3, DNAJA2, GLS2, MC5R, ERP27, DIP2A, LOC100287896,
KCNH8, TM9SF2, UHRF2, HMX1, DNAJC3-DT, UTP14C, DCD, CNTROB, BTNL8, C22orf46P, SEC14L3, SLC6A16, PRLHR, OR5L2, ST7-AS2, OR1F1, TRDV3, PDZD2, SFTPA2, MYO1G, POLM, DGKB, OR6B1, CHST8, UBAC2-AS1,
GPALPP1, MS4A5, RSPRY1, FAM161B, LOC100499194, CKAP2, MSH3, PPP1R1B, CRACDL, HUS1, LINC00029, TASP1, KIF6, HPX, HRC, CEACAM21, GDF9, AKAP10, CACNG2, C3orf22, KMT5B, RNF217-AS1, RNF214, B3GNT6, CHI3L2,
C6orf47, ADPRHL1, TSIX, CAV3, NACA2, TMEM121B, LINC00313, SORCS2, TMEM255A, STEEP1, DOK7, SLC26A9, KREMEN1, REN, FBXL3, CHRNA6, LOC100507391, ARHGEF7, GRM2, ST8SIA2, GPS2, MYRIP, KCNG2, MTIF3, DDX59,
PTGS1, GNRHR, LILRA1, KLK6, DLX4, NTN5, PDHA2, NAB2, RYBP, RABGAP1, TDRD3, NKG7, VAMP2, UPF3A, H4C2, RNF6, ARGLU1, CER1, PCDHGB5, SNRPB2, DMAC1, PLEKHG2, SNX5, XRN2, ERP44,
SMCR8, ATP1A1-AS1, RUBCN, SCGB2A1, USH2A, ZBTB46, DIS3, VPS8, SECISBP2, TMEM225, CGGBP1, COL22A1, TMEM11, ARHGEF38, OR1J2, CDC16, KCNJ11, HOGA1, ZNF700, TMEM31, FCRL2
